Relations of Homo sapiens HNF1B in MSigDB transcription factor motif sets, through Pathway Commons

HNF1B has its expression controlled by ESRRA; HNF1A; HNF4A; IL10; LEF1; MAF; MAZ; MECOM; MEIS1; NR6A1; PAX4; POU2F1; SF1; SPZ1; SREBF1; SRF; TAL1; TCF3; TGIF1; ZEB1.